ZNF20 (zinc finger protein 20)
Homo sapiens, ChEA3 tissue library, all tissues

Content: genes co-expressed with the factor in samples of this tissue

Co-expressed genes (300):
ZBTB8B CA5A AL354828.2 ZNF726 ZNF70 P2RX5-TAX1BP3 L2HGDH ZNF8 RP11-307A17.2 TCF23 ZNF556 IFT22 BNIP3P37 CMB9-22P13.1 CCNB3P1 AC012454.4 TSLIG3C ZNF713 AC016712.1 ZBTB8A GTF2IRD2 TRIM73 TMEM213 AP4S1 HCAR1
CTD-2521M24.4 EFCAB11 RP11-586D19.1 USHBP1 C4orf36 CRX ZNF506 SAG CFAP97D1 RP11-2I17.1 AC110926.4 ZNF674 C2orf81 C9orf85 ZNF774 DZANK1 ZNF283 LRTOMT TSPAN10 METTL2B CRPPA C2orf92 OR7E94P PCDHB1 HERC2P5
MCF2L2 RP11-44D5.1 BCAS4 MPLKIP AP006285.1 AP006285.2 HERC2P8 ZNF891 ZNF793 FAM221A RP11-566K19.12 ZNF114 MYO15A RPAIN ZNF625-ZNF20 ZNF716 NPFFR1 ZBTB25 ATP1A4 CFAP74 AC009967.3 GABPB2 RP11-111M22.2 OPHN1 ZKSCAN3
YWHAQP5 SPRYD4 RPS6KA5 OLA1P2 C5AR2 DDX50P1 SEC14L6 ODAPH ZNF99 SPC25 ORC4 PCDHB13 ZNF90P3 SLC35E3 MGC2752 MORN3 PDE4C CYP27C1 AC004953.1 ZNF788P DOCK8-AS1 ZNF665 C12orf43 ZNF382 RSPH3
HRH4 DAND5 RP11-286N22.8 AFG2A PKD1L2 AC156455.2 TRIM72 FAM227A FRMPD1 CNKSR3 LRRC57 SERF1A OPRD1 ZNF320 PCDHA4 RP5-1000K24.2 CTD-2192J16.17 ZNF738 SLC26A8 MTND4P30 CRYZL1 PAAF1 PLA2G2C RP11-648O15.1 XKR9
ATP5MJ TRMT10B ZDHHC24 DRAXIN CDKL5 HSP90AB7P ACBD7 MRPS33 MPV17L C15orf40 SNRNP35 NMNAT1 TOGARAM2 HINFP LRRD1 CNR2 ZSWIM7 SSBP2 PABPC1P8 GEMIN6 SRGAP3 IZUMO2 TRAPPC2 XPNPEP3 RP11-270M14.1
C1orf167 SRP14 FTLP6 TCEANC2 IFT81 DYNC2LI1 TMEM169 MRPL48 ZNF527 RP11-153I24.5 ZNF431 SLC9A4 DTWD2 TMEM192 SPINK9 AP1M1 PSPN FBXL20 AMD1P4 OLA1P3 ELOCP33 PDCD6IPP2 NEK5 C17orf75 DISP2
HAP1 AC129778.2 STMND1 LRRC36 HSPE1P10 ZNF850 EBPL CMC2 TCTN2 BNIP3P28 RPLP0P2 RP11-382D8.5 C12orf60 NME6 GPR82 RP11-390M11.1 PPP5D1P RP11-229P13.2 DHODH METTL2A ZNF626 ZNF26 GUSBP5 CHST12 SLC25A16
KIF6 IMMP1L RND1 ZNF347 DRC8 ZNF785 AL353898.1 ARMC10 PGBD4 DKKL1 SUZ12P1 PIGBOS1 RP11-1348G14.1 IDO2 LINC02210 FAR2P3 KCTD19 IHO1 CFAP92 SLC51A RP11-804M7.1 FAM153CP RPL9 ARHGEF39 KCNG4
ZNF714 CNGB1 CFAP107 FBXO48 TMSB15A RP11-58E21.1 TAF8 PCDHA9 ZNF791 FBXL18 CENPK RPS27L ZNF397 RP11-551L14.4 ZNF620 TMEM266 OPA3 DYNLT1 ZNF826P MRPL42 GMEB1 USE1 GATD1 MGAT4C ZNF566
RP4-775C13.1 HSPD1P6 ZNF286B ZBTB3 KB-1980E6.2 PDE6A TMEM105 RHBG NCMAP AAMDC RP11-583F2.1 EXD1 PTGES3L ZNF445 RP11-331G2.6 F2RL3 MIR9-1HG AP003068.18 EGFL8 WDR73 NDUFV3 AC074019.2 MTFMT SARNP GRK4
CCDC27 RNFT2 PKD2L2 ZNF677 CCDC150 COMMD6 CSTL1 COX7A2 KLHL33 EIF3EP2 IRAK1BP1 GRAMD4P3 CABP4 TATDN3 LYRM4 HYPK FMO9P ZNF675 VWA5B1 MAGI2 HDIP1 DAPK2 SERF1B ACTG1P9 AC005176.2
